PMC3501361-supp Jem.20120833 JEM 20120833 TableS9.xls-memory Vs Naive up-Unnamed 1
Homo sapiens, Enrichr library Rummagene signatures

Study: PMC3501361
Set type: gene sets mined from supplementary tables of open-access papers
Resource: https://rummagene.com/

Labelled up (231):
ABCC4, ACP5, ACSF2, AFDN, AGAP3, AHNAK, AIM2, ANK3, ANXA2, ANXA2P2, AP1S3, ARHGAP18, ARHGAP21, ARHGAP44, ARHGAP6, ARID3A, ATP2B4, ATXN1, BCAT1, BCL2A1, BCL2L2, BHLHE40, BHLHE41, BIK, BTN1A1,
CALHM2, CAMK2N1, CAPN2, CCDC50, CCL5, CCNE1, CCR1, CD247, CD27, CD274, CD300A, CD33, CD70, CD80, CDC42EP3, CDCA7, CDKN2C, CEACAM1, CEACAM5, CEACAM6, CEACAM7, CEP126, CEP70, CFLAR, CHAD,
CKAP4, CLIP4, COL4A3, COL4A4, COL9A3, CPED1, CRACR2B, CRIP1, CRIP2, CSGALNACT1, CXCR3, CYB5R2, CYFIP1, CYRIA, CYSTM1, DAAM1, DAPK2, DOK3, DUSP2, EBI3, EGR1, EHD3, ENAM, ENO2, ENPP2,
EOGT, EPS8L2, F8, FA2H, FAS, FGL2, FUT8, GPR183, GTSF1, GYG1, H2AC25, HBEGF, HHAT, HMOX1, HOMER3, IL15RA, IL2RA, IL6R, IL7, IQGAP2, ITGAM, ITGAV, ITGAX, ITGB1, ITGB7,
JCHAIN, JDP2, KANK1, KCNH2, KCNN4, KCTD12, KEAP1, KIF1C, KISS1R, KLF10, KLK1, LAX1, LGALS1, LGALS3, LRP8, LRRN1, LTK, LY96, MAP3K7CL, MAP7, MARCKS, MAST4, MCOLN2, MFHAS1, MLKL,
MNDA, MSRB2, MYO5C, NABP1, NCF2, NCOA7, NDC80, NEK6, NETO2, NEXMIF, NIBAN1, NOL4L, OGT, OPTN, OSBPL10, OSBPL3, PAPSS1, PAQR7, PCYT1A, PHACTR2, PLAAT3, PLBD1, PLEK, PLEKHB1, PLPP3,
PLXNC1, POMK, POU6F1, PPFIBP2, PRDM1, PRKCI, PSAT1, PSG1, PSG3, PSG4, PSG6, PSG7, PSG8, PSG9, PTCH1, PTP4A3, PXDC1, PYHIN1, RAB31, RAB33A, RABGAP1L, RBM47, RDX, RESF1, RGCC,
RIC8B, RILPL2, ROBO1, RORA, S100A11, S100A4, SAMD9L, SCRN1, SERPINF1, SGPP1, SIGLEC6, SLAMF7, SLC16A4, SLC19A1, SLC22A15, SLC25A23, SLC35D2, SLC7A5, SMARCB1, SMCO4, SOX5, SPAG1, SPATS2, SSPN, ST14,
STAMBPL1, SYNJ2, TBC1D12, TBC1D9, TCF7, TCIRG1, TESC, TFEC, TGFBI, THEM4, THEMIS2, TLCD4, TMEM14A, TMEM163, TNFRSF13B, TNFSF9, TOR3A, TRAM2, TRIM59, TRIM69, TTN, TXN, WDFY1, ZBTB20, ZBTB32,
ZC2HC1A, ZDHHC18, ZDHHC21, ZMIZ1, ZNF804A, ZWINT
